# positive regulation of immune response

Organism: Mus musculus
Source: Gene Ontology annotations
Aspect: biological process
Further genes annotated only to more specific terms: 755
Evidence codes: IBA biological aspect of ancestor; IDA direct assay; IEA electronic annotation; IGI genetic interaction; IMP mutant phenotype; ISS sequence or structural similarity; NAS non-traceable author statement

Any process that activates or increases the frequency, rate or extent of the immune response, the immunological reaction of an organism to an immunogenic stimulus.

Genes annotated directly (19):
- Ighg2b (immunoglobulin heavy constant gamma 2B): acts upstream of or within, IDA PMID:10395649
- Ighg2a (immunoglobulin heavy constant gamma 2A): acts upstream of or within, IDA PMID:10395649
- C9 (complement component 9): involved in, NAS PMID:30552328
- C7 (complement component 7): involved in, NAS PMID:30552328
- C8a (complement component 8, alpha polypeptide): involved in, NAS PMID:30552328
- C8g (complement component 8, gamma polypeptide): involved in, NAS PMID:30552328
- Ighm (immunoglobulin heavy constant mu): acts upstream of or within, IMP PMID:9707605
- H2-DMa (histocompatibility 2, class II, locus DMa): acts upstream of or within, IMP PMID:11714799 | involved in, IBA
- Ighg1 (immunoglobulin heavy constant gamma 1 (G1m marker)): acts upstream of or within, IDA PMID:10395649
- Gpr31b (G protein-coupled receptor 31, D17Leh66b region): involved in, IMP PMID:30675063
- Ighe (Immunoglobulin heavy constant epsilon): acts upstream of or within, IDA PMID:10395649
- Elane (elastase, neutrophil expressed): acts upstream of or within, IGI with Ctsg PMID:10714686; IMP PMID:10714686
- C6 (complement component 6): involved in, NAS PMID:30552328
- C8b (complement component 8, beta polypeptide): involved in, NAS PMID:30552328
- Il15 (interleukin 15): acts upstream of or within, IMP PMID:10704459 | involved in, IBA
- Tgfb2 (transforming growth factor, beta 2): involved in, ISS
- Cfp (complement factor properdin): involved in, NAS PMID:23901101
- Fcer1g (Fc receptor, IgE, high affinity I, gamma polypeptide): acts upstream of or within, IMP PMID:10395649
- Ctsg (cathepsin G): acts upstream of or within, IGI with Elane PMID:10714686; IMP PMID:10714686

Genes annotated directly: involved in, IEA (7):
Cd86 Fadd Ifnl2 Ifnl3 Nlrp10 Ptprj Stat6

Genes annotated directly: involved in, IBA (9):
- B2m (beta-2 microglobulin)
- H2-Aa (histocompatibility 2, class II antigen A, alpha)
- H2-Ab1 (histocompatibility 2, class II antigen A, beta 1)
- H2-DMb1 (histocompatibility 2, class II, locus Mb1)
- H2-Ea (histocompatibility 2, class II antigen E alpha)
- H2-Eb1 (histocompatibility 2, class II antigen E beta)
- H2-Oa (histocompatibility 2, O region alpha locus)
- H2-Ob (histocompatibility 2, O region beta locus)
- Rsad2 (radical S-adenosyl methionine domain containing 2)

Complexes and other annotated entities (9):
- Alternative pathway C3 convertase complex C3bBb: involved in, NAS PMID:27031863
- Alternative pathway fluid-phase C3 convertase complex C3(H2O)Bb: involved in, NAS PMID:27031863
- Alternative pathway pathogen cell-bound C3 convertase complex C3bBbP: involved in, NAS PMID:23901101
- Alternative pathway pathogen cell-bound C5 convertase complex C3bBbC3bP: involved in, NAS PMID:23901101
- Alternative pathway solid-phase C5 convertase complex C3bBbC3b: involved in, NAS PMID:27031863
- Classical and lectin pathway C3 convertase complex C4b2a-B: involved in, NAS PMID:19302245
- Classical and lectin pathway C5 convertase complex C4b2a3b-B: involved in, NAS PMID:12878586
- Complement C3b complex: involved in, NAS PMID:15454921
- Membrane attack complex: involved in, NAS PMID:30552328

Identifier: GO:0050778
Synonyms: up regulation of immune response; up-regulation of immune response; upregulation of immune response
Parent terms: is a positive regulation of immune system process; is a positive regulation of response to stimulus; is a regulation of immune response
Regulates: positively regulates immune response
Child terms with annotated genes: activation of immune response (464); positive regulation of adaptive immune response (169); positive regulation of type 2 immune response (18); positive regulation of immune response to tumor cell (26); positive regulation of inflammatory response to antigenic stimulus (23); positive regulation of humoral immune response (24); positive regulation of mast cell activation involved in immune response (1); positive regulation of eosinophil degranulation (2); positive regulation of neutrophil degranulation (7); positive regulation of memory T cell differentiation (4); positive regulation of innate immune response (396); positive regulation of T-helper cell differentiation (26); positive regulation of antigen receptor-mediated signaling pathway (34); positive regulation of Fc receptor mediated stimulatory signaling pathway (7); positive regulation of plasma cell differentiation (4); positive regulation of T cell activation via T cell receptor contact with antigen bound to MHC molecule on antigen presenting cell (3)
